Set: CRY2
Species: Homo sapiens
Database: Harmonizome dataset Pathway Commons Protein-Protein Interactions
Description: cryptochrome circadian clock 2. This gene encodes a flavin adenine dinucleotide-binding protein that is a key component of the circadian core oscillator complex, which regulates the circadian clock. This gene is upregulated by CLOCK/ARNTL heterodimers but then represses this upregulation in a feedback loop using PER/CRY heterodimers to interact with CLOCK/ARNTL. Polymorphisms in this gene have been associated with altered sleep patterns. The encoded protein is widely conserved across plants and animals. Two transcript variants encoding different isoforms have been found for this gene. [provided by RefSeq, Feb 2014] (NCBI Entrez Gene Database, 1408)
Link: http://www.ncbi.nlm.nih.gov/gene/1408
Set type: interacting protein
Association: protein-protein associations from low-throughput or high-throughput protein-protein interaction data
Measurement: association by data aggregation

Genes (48):
- GAPVD1 (GTPase activating protein and VPS9 domains 1)
- CUL1 (cullin 1)
- PCBP1 (poly(rC) binding protein 1)
- AHNAK (AHNAK nucleoprotein)
- STOX2 (storkhead box 2)
- TTC1 (tetratricopeptide repeat domain 1)
- CRY1 (cryptochrome circadian regulator 1)
- CLOCK (clock circadian regulator)
- UBC (ubiquitin C)
- MCC (MCC regulator of Wnt signaling pathway)
- NME1 (NME/NM23 nucleoside diphosphate kinase 1)
- FAM110A (family with sequence similarity 110 member A)
- SACK1H (scaffolding CK1 anchoring protein H)
- PPIA (peptidylprolyl isomerase A)
- PER1 (period circadian regulator 1)
- CPS1 (carbamoyl-phosphate synthase 1)
- MIF (macrophage migration inhibitory factor)
- NACA4P (NACA family member 4, pseudogene)
- RAN (RAN, member RAS oncogene family)
- PFN1 (profilin 1)
- LTV1 (LTV1 ribosome biogenesis factor)
- PPP5C (protein phosphatase 5 catalytic subunit)
- AP2M1 (adaptor related protein complex 2 subunit mu 1)
- EIF5A (eukaryotic translation initiation factor 5A)
- SKP1 (S-phase kinase associated protein 1)
- SNX24 (sorting nexin 24)
- PER3 (period circadian regulator 3)
- PER2 (period circadian regulator 2)
- FBXL21P (F-box and leucine rich repeat protein 21, pseudogene)
- PKM (pyruvate kinase M1/2)
- PGK1 (phosphoglycerate kinase 1)
- GPI (glucose-6-phosphate isomerase)
- NME2P1 (NME2 pseudogene 1)
- BMAL1 (basic helix-loop-helix ARNT like 1)
- C1QBP (complement C1q binding protein)
- TKT (transketolase)
- TAGLN2 (transgelin 2)
- HNRNPA1 (heterogeneous nuclear ribonucleoprotein A1)
- TSR1 (TSR1 ribosome maturation factor)
- AP2A1 (adaptor related protein complex 2 subunit alpha 1)
- BTRC (beta-transducin repeat containing E3 ubiquitin protein ligase)
- TIMELESS (timeless circadian regulator)
- VPS13B (vacuolar protein sorting 13 homolog B)
- ATXN1 (ataxin 1)
- FBXL3 (F-box and leucine rich repeat protein 3)
- EIF4A1 (eukaryotic translation initiation factor 4A1)
- RRP12 (ribosomal RNA processing 12 homolog)
- FAM110B (family with sequence similarity 110 member B)
